GOBP_RIBOSOME_BIOGENESIS
Homo sapiens, MSigDB 2026.2.Hs, GO biological process

ribosome biogenesis

Exact source: GO:0042254

Members (301):
FTSJ3, FBL, MIURF, ABT1, WDR12, UTP3, UTP6, BMS1, RRP15, NHP2, EBNA1BP2, AFG2B, RPS19, MRM3, RPS15, NOP10, SPOUT1, MCAT, GTPBP10, PWP2, MRM1, ERI1, METTL18, SART1, GTPBP6,
AK6, NGDN, RPSA, GTF3A, MALSU1, DHX29, USP16, RPS28, UTP25, FCF1, NOP9, RPS3A, PES1, UTP15, WDR74, REXO1, SDAD1, RPL35, PIH1D2, LSG1, FGF12, RPLP0, DDX28, WDR55, RPS27L,
SDE2, MAK16, PIN4, UTP18, RIOK2, GLUL, EXOSC7, WDR3, RPL7, MRTO4, DIS3, RPS25, NSUN2, GAR1, RPS6, YTHDF2, SLX9, RRP1B, GRWD1, NOM1, BUD23, RPF2, ERI2, IMP4, EXOSC1,
ZNF622, RNASEL, FAU, PWP1, PRMT5, NOP2, RPS17, RPS5, PIH1D1, GTPBP8, REXO1L1P, PDCD11, URB2, HEATR3, MPHOSPH6, EXOSC3, NOL10, LTV1, UTP14C, WDR18, UTP11, TBL3, POP1, MTERF3, RPS7,
RPS4X, NOC4L, RPS21, GEMIN4, DDX10, IMP3, NSA2, RRP36, EMG1, DDX52, BYSL, RBIS, MTG1, RPS14, RPUSD2, MYG1, RSL24D1, FDXACB1, METTL15P1, NUDT16, RPL14, RIOK3, C1D, RPS27, MRPS2,
GTPBP4, WDR77, DDX3X, AFG2A, XRN2, EIF1AX, WDR36, NOL9, DCAF13, ZNHIT6, XPO1, MTREX, EXOSC4, RPUSD1, NUP88, NSUN4, USP36, RPUSD3, LYAR, FSAF1, NIP7, NPM1, NOC2L, DDX31, DNTTIP2,
TMA16, EXOSC2, DHX37, C1QBP, RPL35A, KRI1, NOL8, MDN1, RPL7A, RPP40, XRCC5, LSM6, URB1, NSUN6, RPS11, SIRT7, EXOSC10, RPL5, MRM2, SRFBP1, SURF6, RPL26, EXOSC5, TFB1M, NOLC1,
ERAL1, TEX10, DROSHA, RPSA2, METTL17, RPL7L1, RPL37, NAF1, TCOF1, PPAN, FBLL1, CUL4B, RPS16, RIOK1, RRP7BP, PDCD2, ZNF574, WDR46, RBFA, RPS27A, REXO4, DDX55, DDX54, EXOSC9, DIMT1,
NOP16, AIRIM, COPRS, DDX27, UTP14A, VCX, RRS1, RPS12, TUFM, NOL11, RPS23, UTP4, DDX18, MPV17L2, HEATR1, KAT2B, EFL1, NOP56, PELP1, CINP, TSR1, PNO1, WDR75, REXO5, EIF5B,
POP4, DDX49, NUP160, RPUSD4, AATF, RCC1L, RPF1, PRMT3, DHX30, RPL27, NOB1, NOA1, EIF6, SENP3, LAS1L, ESF1, TFB2M, CUL4A, NOP14, WDR43, RPS8, NOL6, UTP23, RRP7A, RAN,
NMD3, NVL, LTO1, RPS24, METTL15, ZNF658, DKC1, RPS19BP1, ZNHIT3, BRIX1, TRMT112, NOP53, RRP9, FASTKD2, MPHOSPH10, EIF2A, RCL1, RPS13, NSUN5, YBEY, MTG2, RPLP0P6, PRKDC, SBDS, EIF5,
SNU13, TSR3, RBM34, BOP1, NDUFAB1, MTERF4, METTL5, DDX47, RPS15A, NOP58, EXOSC8, UTP20, NOL7, ERI3, NGRN, RPL11, RRP1, METTL25B, ZCCHC4, NAT10, RPL10L, RPS9, PAK1IP1, RBM10, KRR1,
TSR2
